Set: LINC01871
Species: Homo sapiens
Database: Enrichr library lncHUB lncRNA Co-Expression
Set type: genes whose expression correlates most with the named gene across public RNA-seq samples
Resource: https://amp.pharm.mssm.edu/lnchub/

Genes (100):
ABI3, ACAP1, AIF1, APOBEC3H, APOL3, CALHM6, CARD16, CCL5, CCR5, CD2, CD247, CD27, CD3D, CD48, CD6, CD7, CD72, CD79B, CORO1A, CRTAM, CXCR3, CXCR6, DEF6, DOK2, ETV7,
FASLG, FLT3LG, GBP5, GMFG, GNGT2, GRAP, GZMA, GZMB, GZMH, GZMM, HCST, HLA-DMA, HLA-F, HMHB1, ICOS, IFI30, IFNG, IGFLR1, IL12RB1, IL15RA, IL18RAP, IL2RG, IL4, IRF1, ISG20,
ITGAE, KIR2DL4, KLRB1, KLRC4-KLRK1, KLRD1, KLRK1, LAG3, LAT, LIMD2, LTB, LY9, MAP4K1, MZB1, NKG7, PDCD1, PRF1, PSMB10, PSMB8, PSMB9, PSME1, PSME2, PSTPIP1, PTPRCAP, PTTG2, RASAL3,
RHOG, SAMD3, SASH3, SEPTIN1, SH2D2A, SIRPG, SIT1, SLA2, SLAMF6, SLAMF7, SLAMF8, SNX20, SPATC1, TAP1, TBC1D10C, TBX21, TIGIT, TIPE2, TNFRSF17, TRIM42, UBASH3A, VAV1, WAS, XCL2, ZNF683
